Organism: Homo sapiens
Source: DIANA-TarBase v9 (part 2 of 2)

Targets supported by HITS-CLIP, PAR-CLIP, sRNA-Seq (381):
HSPH1 MFAP1 NFE2L2 RPS6 CITED2 NUP188 PYGL PVR PHF10 PPM1G GLRX2 THBS1 SREBF1 NRBP1 NFX1 ATG101 NUCKS1 CDKN1A SYNCRIP SETD5 TBCD ALKBH5 ATP6V0D1 YWHAG DNMT1
CHORDC1 TLN1 CD2BP2 PSMD1 SF1 CNOT1 EIF4E2 HADHB BLTP2 ATF1 PPP6R1 ATIC PAPOLA MAT2B SFXN1 DR1 SNRNP200 CAPZB SMARCD2 NUP155 FMR1 SNX5 ATG9A DAD1 HECTD1
POLR2B TMEM167A JTB COL1A1 ITPRID2 CAND1 RPL11 SLC38A2 PPIP5K2 HMGB2 GGA1 LTAP1 BTBD3 SLIRP UBE2N ZFR GPR107 KPNB1 MIER1 TAX1BP1 CLU IFRD2 SEC16A PAFAH1B3 SCAF11
HNRNPF DCAF13 CCT6A RHOC SC5D PPP2CA CLIC4 MLEC MKI67 COQ9 RPL14 CHMP3 LARS1 API5 COX5B RHOA ATP5MK CDC27 RPS6KA3 PRR11 DNM2 PAQR4 CDC50A PIGS HUWE1
CANX PTPRF DIAPH1 CTTN CDC42 SEC24C CCT5 ROCK2 ITGA6 MCM6 UBQLN1 CELF1 C11orf24 RBM25 LEPROT RBBP6 PPP6C TEAD1 CUL3 TIMM23 AKT2 RRM2 MED15 CTNND1 ICMT
ATL3 WDR45B GNAI2 FGF2 TNRC18 TMED4 PEG10 GIPC1 PPP6R3 EPRS1 TMUB1 YWHAB PSMB6 FAF2 UBR4 IST1 HPCAL1 SLC44A2 MANBAL BCLAF1 NUFIP2 TES KCMF1 STT3A NAA50
TAGLN2 MET SPTBN1 MRPL28 C6orf62 DHCR24 EIF3F SIK1 HSPD1 POLE4 GPRC5A ANP32A ELL2 PAFAH1B1 NDUFA7 KIAA1191 GANAB TRAP1 CENPF BYSL FAM120A PDXK THUMPD3 ETF1 MAT2A
ZDHHC3 ARF4 EAPP CCNL2 ANKRD11 USP5 ATRX RPN1 VAMP3 TIMM50 BTF3L4 ETHE1 SLC2A1 SPTSSA SDHC KARS1 HMGB1 CBX5 FKBP4 ZNF207 JKAMP ARL6IP1 TPX2 CKAP5 NMT1
NCKAP1 MTA2 PCNA ILF3 RUSC1 UQCRFS1 CCAR1 TMEM109 RRM1 MCM7 XRCC5 TNFRSF10B CSNK1A1 MLLT1 VCP MYH9 GMFB BPTF OTUB1 KCTD3 ELOVL1 NSD2 PPP3CA CALM2 TUBB
CCND1 RAC1 C5orf24 ATP6V0E1 YIPF3 FN1 ATP2A2 NDC1 MOB4 RDX LAMP1 SCO1 SLC25A3 MAZ RAB1B ALG3 TSPYL2 TRIP10 RTF1 CCNH SPTLC1 RNF145 EIF4G2 LMNB2 DCAF8
PCM1 ATP6AP1 CSDE1 TRAF7 WAC PLEC PARVA PAFAH1B2 IPO5 FARP1 HNRNPUL1 CHD4 NPTN CAPRIN1 SAT1 GOT2 LRPPRC ABL1 STAU1 RTF2 PMPCB CNOT9 ZFX FEM1B PSMC4
PRPF8 POP7 GPBP1 ADNP LOC128125822 GRSF1 EIF4G1 DDX17 KIF13A MYO10 DST CCNA2 ARPC2 EIF5B LGALS1 ENAH MAPRE1 ATP1B1 NUP210 M6PR PABPN1 CDV3 KIF20A FUCA2 RAB5C
NISCH PDZD11 WARS1 G3BP1 SRSF2 DCTN1 SRSF7 HNRNPA1 ITM2C TUBB4B CNPY3 CAMTA1 ESYT1 DHX9 RAB34 PPP4R2 NPLOC4 EIF3L ABCE1 MSL1 HSP90AA1 MBNL1 U2SURP CPNE1 TRIO
PES1 CTNNA1 HP1BP3 EMP2 TMED7 STAT3 UBE2G1 APH1A LAMP2 OGDH ARPC1A PLRG1 NOTCH2 DCTPP1 SRCAP NOB1 PNISR SRRM2 COX5A WNK1 PDE4D AIMP1 PNRC1 ARRDC3 SNX6
ZFAND5 PRKAA1 THOP1 SACK1D UCK2 PSMB4 MICU1 ATPAF1 QSOX1 SLC71A1 TRIM28 DAG1 RDH11 SPTAN1 UBE2V2 BECN1 KLC2 TOB1 DDX5 SMARCA2 NDUFS1 PPP1CB FLNA EZR CTBP1
AXL PLOD2 MTPN RNF19A NPEPPS CNIH1

Targets supported by HITS-CLIP, RNA-Seq (84):
- PPP1R3F (protein phosphatase 1 regulatory subunit 3F)
- PTPN21 (protein tyrosine phosphatase non-receptor type 21)
- RASD2 (RASD family member 2)
- PRDM8 (PR/SET domain 8)
- EPB41L5 (erythrocyte membrane protein band 4.1 like 5)
- ZNF487 (zinc finger protein 487)
- TMOD1 (tropomodulin 1)
- TGFA (transforming growth factor alpha)
- SPTBN2 (spectrin beta, non-erythrocytic 2)
- NOTCH3 (notch receptor 3)
- GPR137C (G protein-coupled receptor 137C)
- MEX3B (mex-3 RNA binding family member B)
- EBF2 (EBF transcription factor 2)
- GLCE (glucuronic acid epimerase)
- FAT3 (FAT atypical cadherin 3)
- CPEB1 (cytoplasmic polyadenylation element binding protein 1)
- KDM7A (lysine demethylase 7A)
- OPCML (opioid binding protein/cell adhesion molecule like)
- LARGE1 (LARGE xylosyl- and glucuronyltransferase 1)
- SYT14 (synaptotagmin 14)
- RAB39B (RAB39B, member RAS oncogene family)
- ZFTA (zinc finger translocation associated)
- KCNS2 (potassium voltage-gated channel modifier subfamily S member 2)
- USP12 (ubiquitin specific peptidase 12)
- ICAM5 (intercellular adhesion molecule 5)
- APC2 (APC regulator of Wnt signaling pathway 2)
- SLC5A3 (solute carrier family 5 member 3)
- YTHDF3 (YTH N6-methyladenosine RNA binding protein F3)
- AFF3 (ALF transcription elongation factor 3)
- ANKRD28 (ankyrin repeat domain 28)
- TLE1 (TLE family member 1, transcriptional corepressor)
- ZNF555 (zinc finger protein 555)
- NPTXR (neuronal pentraxin receptor)
- BCL11B (BCL11 transcription factor B)
- SLC8A3 (solute carrier family 8 member A3)
- STIM2 (stromal interaction molecule 2)
- GALNT4 (polypeptide N-acetylgalactosaminyltransferase 4)
- RXFP3 (relaxin family peptide receptor 3)
- LRP2 (LDL receptor related protein 2)
- SP4 (Sp4 transcription factor)
- NDNF (neuron derived neurotrophic factor)
- RGS7BP (regulator of G protein signaling 7 binding protein)
- FCGR1A (Fc gamma receptor Ia)
- SLC1A3 (solute carrier family 1 member 3)
- ST8SIA4 (ST8 alpha-N-acetyl-neuraminide alpha-2,8-sialyltransferase 4)
- SLC4A8 (solute carrier family 4 member 8)
- TNFRSF1B (TNF receptor superfamily member 1B)
- DGKI (diacylglycerol kinase iota)
- SYT11 (synaptotagmin 11)
- TMEM167B (transmembrane protein 167B)
- ACTN2 (actinin alpha 2)
- OSBPL8 (oxysterol binding protein like 8)
- IL33 (interleukin 33)
- TMEM132B (transmembrane protein 132B)
- CSPG4 (chondroitin sulfate proteoglycan 4)
- PGM2L1 (phosphoglucomutase 2 like 1)
- AGTPBP1 (ATP/GTP binding carboxypeptidase 1)
- FOXQ1 (forkhead box Q1)
- BCL2L2-PABPN1 (BCL2L2-PABPN1 readthrough)
- DTX4 (deltex E3 ubiquitin ligase 4)
- PDGFRB (platelet derived growth factor receptor beta)
- SORBS2 (sorbin and SH3 domain containing 2)
- SLITRK5 (SLIT and NTRK like family member 5)
- SIX4 (SIX homeobox 4)
- TRIM2 (tripartite motif containing 2)
- CHI3L1 (chitinase 3 like 1)
- TSPAN13 (tetraspanin 13)
- STRBP (spermatid perinuclear RNA binding protein)
- LHFPL2 (LHFPL tetraspan subfamily member 2)
- WNK3 (WNK lysine deficient protein kinase 3)
- AMIGO1 (adhesion molecule with Ig like domain 1)
- IRS2 (insulin receptor substrate 2)
- LRP1B (LDL receptor related protein 1B)
- RHOU (ras homolog family member U)
- JAM2 (junctional adhesion molecule 2)
- NTN1 (netrin 1)
- RASA1 (RAS p21 protein activator 1)
- CLSTN2 (calsyntenin 2)
- PPP4R4 (protein phosphatase 4 regulatory subunit 4)
- FNDC4 (fibronectin type III domain containing 4)
- SLC1A2 (solute carrier family 1 member 2)
- INAFM2 (InaF motif containing 2)
- FRY (FRY microtubule binding protein)
- TMTC4 (transmembrane O-mannosyltransferase targeting cadherins 4)

Targets supported by HITS-CLIP, RNA-Seq, qCLASH (3):
- MLLT6 (MLLT6, PHD finger containing)
- SEMA7A (semaphorin 7A (JohnMiltonHagen blood group))
- SPOCK1 (SPARC (osteonectin), cwcv and kazal like domains proteoglycan 1)

Targets supported by HITS-CLIP, RNA-Seq, sRNA-Seq (9):
KLF5, TMEM250, VAT1, CORO1C, SDHD, PMEPA1, JUP, CPS1, SLC43A3

Targets supported by HITS-CLIP, qCLASH (14):
- ZNF354B (zinc finger protein 354B)
- AK4 (adenylate kinase 4)
- PPA2 (inorganic pyrophosphatase 2)
- YOD1 (YOD1 deubiquitinase)
- PTBP3 (polypyrimidine tract binding protein 3)
- ACBD3 (acyl-CoA binding domain containing 3)
- DGKE (diacylglycerol kinase epsilon)
- ZBTB11 (zinc finger and BTB domain containing 11)
- PRMT3 (protein arginine methyltransferase 3)
- CC2D1B (coiled-coil and C2 domain containing 1B)
- ARHGAP19 (Rho GTPase activating protein 19)
- LRCH1 (leucine rich repeats and calponin homology domain containing 1)
- NRBF2 (nuclear receptor binding factor 2)
- IGFBP3 (insulin like growth factor binding protein 3)

Targets supported by HITS-CLIP, qCLASH, sRNA-Seq (10):
EIF4A2, FOSL2, LAPTM4B, MPRIP, MT-CO1, MT-CYB, NCBP1, NUP205, PICALM, TOR1A

Targets supported by HITS-CLIP, sRNA-Seq (718):
MATR3, FLYWCH2, MAPK9, GALNT2, CDH13, GDI1, ADAM9, NUP62, YIF1B, GOLPH3, CDC42BPB, NUDT21, SLC20A1, SRSF1, ARL2BP, GGNBP2, GOLM2, GLOD4, COL12A1, CFL2, RAP1A, GALNT7, ACTL6A, MTOR, SEPTIN2,
WBP11, CERS2, ADK, HIF1A, LMO4, ERBB2, SEC22C, CDK2, GNB2, CCDC47, SPPL2A, ALCAM, TCF3, MSH2, ZNHIT1, NDUFV2, YARS1, COPS4, TMEM59, GSS, ASXL1, MSI2, PRPF38B, HNRNPUL2, RANBP6,
TCF25, SAMD1, SAR1A, UBR7, UBE2R2, TSPAN4, PDHB, HDAC3, OS9, PSMD2, ANKRD10, FUBP3, SRP54, FGFR1OP2, RBM26, ZCCHC17, GUCD1, FBN1, HNRNPD, CDC20, PTGES, IARS1, MRPL21, NADK2, DHX40,
SON, NAP1L1, OSTC, APLP2, PEBP1, COLGALT1, GRINA, CXCR4, ANLN, SELENOT, ACAT2, SLC71A2, LSM4, EIF2B1, RPL13A, PRKDC, CYRIB, HNRNPL, MFF, GPD2, PACS1, ACAD9, EIF3C, TMEM9B, NAXE,
TCF12, PELP1, ITGB5, HSPG2, CCT3, YIPF5, SUCLA2, SERP1, ESYT2, ENO1, GPAT4, ERF, PDLIM1, TRIP6, PGRMC2, DARS1, SLC25A23, TVP23B, ITGAV, PSMG1, GHITM, IARS2, SEMA3C, GRN, ACO2,
CYFIP2, B2M, TARS1, PDLIM5, MYOF, DYNC2I2, BTG3, HMGCS1, MVP, USP48, RABAC1, PPP2CB, RFWD3, MRPL15, GLRX3, CDH2, RNF167, MKNK2, JUNB, CALU, SREBF2, TIMP1, TOMM34, INSIG1, CALM1,
ARHGAP21, CHCHD7, E2F1, ESD, GET3, PAM, MORF4L2, CTDNEP1, UBA2, FANCL, NETO2, NEK7, HACD3, SRP72, PPP1R8, CAP1, SMC1A, PPP2R1A, NARS1, SRP9, ECT2, MAP7, SMC4, UBE2H, GLYR1,
SEC14L1, SEC62, EFEMP1, PNN, SUN1, YME1L1, STOM, ZC3H14, MARS1, FSCN1, NIPBL, BUB3, MZT1, SRSF10, NDUFV1, TTLL12, NCOA7, GTF3C5, WRNIP1, RAB5B, SERINC1, MPZL1, DYNC1LI2, CUL4A, CNDP2,
SPDL1, TMEM147, ZNF146, YWHAE, UBL7, NDUFA13, TSKU, AP3D1, DNAJC21, BMP6, FLAD1, PJA2, CAPZA1, TM9SF2, EED, MRPS30, PAICS, DDX42, PSMD11, NDUFS8, PTK2, AHNAK2, SUPT4H1, SEPTIN10, ANXA2,
ASPH, PLEKHA2, HCCS, P3H4, LAMC1, EXOSC2, KDELR1, PQBP1, ANXA7, SURF4, STK38, TNPO1, HDAC1, HACD2, PRMT1, UBE2I, RACGAP1, OSER1, ASAH1, MACF1, FBXW2, COL4A1, IDH1, DCTN6, TMED9,
ELOVL5, ZMPSTE24, ECHDC1, SBDS, RAP1GDS1, JAGN1, SUPT6H, SRSF11, COPA, KIF23, CTNNB1, ANXA11, ATP6V0B, BRD7, UBAP2, ERLIN1, AARS1, EEF1E1, SUPT16H, EHMT1, TRIP12, BHLHE40, MTREX, CDC37, EXT2,
TXNRD1, RPL28, LGALS3BP, PPIF, TAF13, ZNF532, TFDP1, ARHGAP17, NUP50, UBE2K, USP22, TMSB4X, AKT1, PRDX3, SNAPIN, UBE3A, MACROH2A1, COX17, WNT5A, HELLS, PALLD, COL4A2, TNFRSF1A, TIMCC, IDH3G,
NCOR1, GLUD1, EIF2A, GTF3C3, SCP2, CTSL, TSC22D1, YWHAQ, TMEM50A, SGK1, EIF2B4, RPL21, MRTFA, DYNC1I2, ARAF, USP14, SRSF5, CAV1, ARPC4, EIF5, TIMELESS, CAPN2, ITGA5, KCNK1, MYL12A,
CCNI, UBA3, GART, VMP1, EIF2AK1, GALNT1, DUT, NOL11, ARPC5L, HNRNPM, CFH, COTL1, ATXN10, TGOLN2, RPL5, GOLM1, CSNK2A1, GLO1, HIBADH, UBA1, DEGS1, LBR, ADSL, ANKHD1, MTDH,
MYO1E, PRR13, MTHFD1, EXOSC10, RABEPK, RASSF1, ANAPC2, GNG12, PEMT, TUB, CCT7, TARDBP, BEX3, DNM1L, SLTM, BRK1, SLC4A2, LARP1, BAZ1B, MAGOH, MARCHF6, COL5A1, PTP4A1, BLOC1S1, AP2B1,
AJUBA, NCAPD2, ADIPOR1, WBP1, LMO7, GSTM3, ATP6AP2, CD24, RAP1B, DHDDS, TIMP2, CNOT7, FUBP1, TOP2A, DCTN5, TMEM183A, NUP98, ACIN1, FKBP2, PSMA4, LZTS2, SNRPD3, NAPA, PGK1, NSMCE1,
PCNP, HNRNPH2, TCIRG1, PRDX6, SLF1, HNRNPC, ATP5F1E, FSTL1, PNRC2, KLHL13, RPA2, NDUFA8, CRIM1, OGA, PSMC6, DHX15, SDHA, PDAP1, NONO, ARMCX3, TCERG1, PFKM, XTBD1, AKIRIN1, VAPA,
HIGD1A, HTATSF1, XRN2, ILK, MED4, PC, BUD23, TMPO, NT5DC2, FLOT2, RAD21, CCND3, H2AZ2, ZNF622, MARCKS, CIRBP, BIRC5, ELAC2, CRTC3, SLC39A6, REEP4, LASP1, SUMO1, RBM39, STX10,
NDRG1, ACAT1, DPY19L1, MARCHF7, CPSF6, RSL1D1, PHB1, ALDH7A1, COPS3, F3, RNF10, CD276, RAD23B, ADARB1, NNT, GOLIM4, PRRC2C, UBR5, ALDOA, THOC2, TXLNA, CNOT2, MYG1, RAF1, SLC25A6,
RAB10, DDX19A, PDS5A, ACTR2, CKS2, HACL2, DNAJA1, CALCOCO2, WDR1, COL4A5, MARK3, PSMG2, AHCYL1, SEC61G, KNTC1, POLDIP3, CHMP1B, NDFIP2, ARL4A, NIPA2, SUGT1, AGBL5, PKN2, YAP1, MRPL44,
RNF114, VKORC1, PAK2, QRICH1, MFSD12, SSBP3, UBE4B, AUP1, MRPL42, SCD, IGBP1, NAB1, SPIN1, MLH1, RPS8, HERC4, NCLN, HMCES, TSR1, LUC7L3, SNRNP70, RBX1, STUB1, EMC1, ADI1,
TTC39C, PUM1, GTF3C1, CCT4, GAPVD1, SMAD2, ANKLE2, KLHL5, LDHA, RBM8A, PALM2AKAP2, NDFIP1, BNIP2, IPO8, PXN, NCAPH, STARD7, MADD, DLD, PSMD7, AMZ2, ATPSCKMT, LIMCH1, MAPKAP1, FANCA,
SLC6A8, UGDH, LRRFIP1, PXDN, RMDN3, IPO9, ATOX1, SEH1L, FKBP1A, ENY2, DEK, NRDC, XPO7, GNB5, RARS1, OSBPL9, MYADM, PI4KB, SLC25A39, SH3BP4, GNB4, NOP58, DCAF6, ATG13, OGT,
INPPL1, SKIC8, PHKB, CPSF2, RFX5, NR2F1, CTPS1, GTF2I, SLU7, CUTA, PDCD6IP, UQCR10, CDK5RAP2, CHD3, TNPO3, ZFAND6, RAB2A, NUP160, WLS, RBBP4, MRPL10, ATP5MC1, CSTB, CYB5R3, DDX46,
GOT1, EIF2S1, PTPN11, PLAGL1, GNPNAT1, CD47, SLC25A46, TCP1, HEG1, TMED10, MAN1B1, NOSIP, NIF3L1, DIAPH3, RAPGEF1, PPME1, SPHK1, HMGN4, DENR, CDCA7L, EDIL3, HMGN3, PRKAR1A, TENT4A, RHOBTB3,
IQGAP1, FERMT2, MTARC1, SRPRA, DHX30, CSTF3, SEC11C, ZNF664, DDX1, PIGO, NOLC1, RPL36A-HNRNPH2, STXBP1, NAT10, CACYBP, CYB5B, CSE1L, PIGT, REEP5, CD46, GPX1, OLA1, STRN4, SERPINE2, COPS2,
TFPI, MRPS27, UBE2Z, SNRPC, SRPRB, GMNN, HK1, PPP1CC, PHF5A, PFKL, CHMP4B, HNRNPH3, GFUS, SHC1, SYNM, MRPL19, TWF1, GORASP2, KIF4A, HJURP, TM7SF3, MSH6, DENND1A, ENG, HSP90B1,
MED24, DLST, AAMP, NDUFA10, PLA2G4A, SRP19, ZFAND1, CKLF, ITPR1, RPL37, EIF2S3, OXSR1, CAPNS1, RPS10, SLBP, TMEM14C, IMMT, PPP1R7, NADK, PTP4A2, SPCS3, ARL8B, RAB6A, APP, EPB41L1,
PLK2, PSMB1, HARS1, ATRAID, HNRNPR, SIN3A, ITGA11, PLAA, LRRC59, SEPTIN7, CAPN1, EI24, G3BP2, HNRNPA3, LARP4, PCMT1, STT3B, ERGIC2

Targets supported by Luciferase Reporter Assay (2):
TAC1, MEOX2

Targets supported by Luciferase Reporter Assay, PAR-CLIP (1):
HOXA5

Targets supported by Microarrays (96):
- ABCA12 (ATP binding cassette subfamily A member 12)
- ABITRAM (actin binding transcription modulator)
- ACAA1 (acetyl-CoA acyltransferase 1)
- ACYP2 (acylphosphatase 2)
- ADPRM (ADP-ribose/CDP-alcohol diphosphatase, manganese dependent)
- ADRA2A (adrenoceptor alpha 2A)
- AKR1C1 (aldo-keto reductase family 1 member C1)
- AKR1C2 (aldo-keto reductase family 1 member C2)
- ANG (angiogenin)
- ANKRD13C-DT (ANKRD13C divergent transcript)
- ARF5 (ARF GTPase 5)
- ASS1 (argininosuccinate synthase 1)
- ATF4 (activating transcription factor 4)
- AZGP1 (alpha-2-glycoprotein 1, zinc-binding)
- B3GAT3 (beta-1,3-glucuronyltransferase 3)
- BEX4 (brain expressed X-linked 4)
- BRDT (bromodomain testis associated)
- CARS1 (cysteinyl-tRNA synthetase 1)
- CBR3 (carbonyl reductase 3)
- CCDC92 (coiled-coil domain containing 92)
- CCPG1 (cell cycle progression 1)
- CHAC1 (ChaC glutathione specific gamma-glutamylcyclotransferase 1)
- CLGN (calmegin)
- COL16A1 (collagen type XVI alpha 1 chain)
- CPN1 (carboxypeptidase N subunit 1)
- CTH (cystathionine gamma-lyase)
- CUZD1 (CUB and zona pellucida like domains 1)
- CYREN (cell cycle regulator of NHEJ)
- DIO3 (iodothyronine deiodinase 3)
- DLL3 (delta like canonical Notch ligand 3)
- DNAJB4 (DnaJ heat shock protein family (Hsp40) member B4)
- DNAJC10 (DnaJ heat shock protein family (Hsp40) member C10)
- DNASE2 (deoxyribonuclease 2, lysosomal)
- EIF4EBP1 (eukaryotic translation initiation factor 4E binding protein 1)
- ERMP1 (endoplasmic reticulum metallopeptidase 1)
- FADS3 (fatty acid desaturase 3)
- FKBP10 (FKBP prolyl isomerase 10)
- FTH1 (ferritin heavy chain 1)
- FUT1 (fucosyltransferase 1 (H blood group))
- GLDC (glycine decarboxylase)
- GNPDA1 (glucosamine-6-phosphate deaminase 1)
- GPNMB (glycoprotein nmb)
- GTPBP2 (GTP binding protein 2)
- H2AC25 (H2A clustered histone 25)
- HDHD3 (haloacid dehalogenase like hydrolase domain containing 3)
- HERPUD1 (homocysteine inducible ER protein with ubiquitin like domain 1)
- HSPA9 (heat shock protein family A (Hsp70) member 9)
- KHDRBS3 (KH RNA binding domain containing, signal transduction associated 3)
- LARP6 (La ribonucleoprotein 6, translational regulator)
- LPAR3 (lysophosphatidic acid receptor 3)
- LTF (lactotransferrin)
- LYST (lysosomal trafficking regulator)
- MARCHF2 (membrane associated ring-CH-type finger 2)
- MLST8 (MTOR associated protein MLST8)
- MOSPD1 (motile sperm domain containing 1)
- MSRA (methionine sulfoxide reductase A)
- MYL5 (myosin light chain 5)
- NMRK1 (nicotinamide riboside kinase 1)
- NQO2 (N-ribosyldihydronicotinamide:quinone dehydrogenase 2)
- NUCB2 (nucleobindin 2)
- NUDT18 (nudix hydrolase 18)
- OAT (ornithine aminotransferase)
- PCK2 (phosphoenolpyruvate carboxykinase 2, mitochondrial)
- PDZK1IP1 (PDZK1 interacting protein 1)
- PGLS (6-phosphogluconolactonase)
- PKN1 (protein kinase N1)
- PLD3 (phospholipase D family member 3)
- PNPLA4 (patatin like domain 4, phospholipase and triacylglycerol lipase)
- PRPSAP2 (phosphoribosyl pyrophosphate synthetase associated protein 2)
- PRSS16 (serine protease 16)
- PSPH (phosphoserine phosphatase)
- PYROXD1 (pyridine nucleotide-disulphide oxidoreductase domain 1)
- RCN1 (reticulocalbin 1)
- RMND1 (required for meiotic nuclear division 1 homolog)
- RNF187 (ring finger protein 187)
- RNF7 (ring finger protein 7)
- SDR39U1 (short chain dehydrogenase/reductase family 39U member 1)
- SERPINA3 (serpin family A member 3)
- SERPINB5 (serpin family B member 5)
- SGPL1 (sphingosine-1-phosphate lyase 1)
- SH3BP5 (SH3 domain binding protein 5)
- SHMT2 (serine hydroxymethyltransferase 2)
- SLC16A1 (solute carrier family 16 member 1)
- SLC6A9 (solute carrier family 6 member 9)
- SMAGP (small cell adhesion glycoprotein)
- SQSTM1 (sequestosome 1)
- STXBP3 (syntaxin binding protein 3)
- SZRD1 (SUZ RNA binding domain containing 1)
- TCTA (T cell leukemia translocation altered)
- THG1L (tRNA-histidine guanylyltransferase 1 like)
- TMEM260 (transmembrane protein 260)
- TMEM267 (transmembrane protein 267)
- TRIB3 (tribbles pseudokinase 3)
- TSPO (translocator protein)
- UAP1L1 (UDP-N-acetylglucosamine pyrophosphorylase 1 like 1)
- UPK3A (uroplakin 3A)

Targets supported by Microarrays, PAR-CLIP (8):
MECP2, MEX3C, MOCOS, NIBAN1, PNPLA6, SGMS1, STC2, ZMAT3

Targets supported by Microarrays, PAR-CLIP, sRNA-Seq (6):
ARCN1, CDK2AP2, CDKN1B, RTN4, SARS1, SLC1A5

Targets supported by Microarrays, RNA-Seq (7):
- LPXN (leupaxin)
- PITRM1 (pitrilysin metallopeptidase 1)
- PHC2 (polyhomeotic homolog 2)
- PMVK (phosphomevalonate kinase)
- HMOX1 (heme oxygenase 1)
- PLPP2 (phospholipid phosphatase 2)
- SHC2 (SHC adaptor protein 2)

Targets supported by PAR-CLIP (548):
ABCA13, ABCA2, ABCB10, ABHD17B, ABHD2, ACADSB, ACBD5, ACD, ACVR1, ADAM19, ADAMTS5, ADCK2, ADGRL1, AGPAT3, AKAP10, ALDH1A3, ANO3, AP5Z1, APOOL, APPL1, ARFGEF2, ARHGAP11B, ARHGAP45, ARHGDIB, ARHGEF11,
ARHGEF5, ARHGEF9, ARL17B, ARL5A, ARMC5, ARMH3, ASB6, ASB7, ASCC1, ASCC2, ASF1A, ATAD3C, ATF7, ATG16L1, ATP6V0A4, ATP9A, AVL9, B3GNT2, B4GALNT3, B4GALT3, BAIAP2, BCAR3, BCL11A, BCORL1, BICD1,
BICRA, BICRAL, BLTP1, BNC2, BOD1L2, BRWD1, BTN2A1, C11orf96, C12orf75, C17orf75, C1orf74, CAMK2N1, CAMTA2, CAPRIN2, CASP3, CASZ1, CBFB, CBR4, CBX7, CCDC134, CCDC142, CCDC88C, CCDC9B, CCN3, CCNT1,
CCNT2, CD274, CDADC1, CDC25A, CDC42EP4, CDR2, CDS1, CENPO, CEP76, CFHR5, CFLAR, CHD6, CHEK2, CILK1, CLCN7, CLDN12, CLIP3, CLRN1, COL2A1, COL6A2, COX10, COX15, CPNE5, CR2, CRAT,
CRYBG3, CSRNP1, CUX1, CWC22, CXorf38, CYP1B1, CYP2U1, DARS2, DCAF1, DCAF7, DCLRE1B, DENND4B, DEPP1, DESI1, DHX36, DIS3L2, DNAJC5, DNASE1L1, DOCK7, DPF2, DPPA4, DSC3, DSP, DTD2, DVL3,
EDARADD, EFNA3, EHBP1, EHHADH, EIF2B5, ENSG00000251357, ENSG00000270299, ENTPD7, EOGT, EPN3, ERAP1, ERRFI1, ESS2, ETV6, EXD2, FAM111A, FAM241A, FAM89A, FANCC, FASTKD5, FBRSL1, FBXO11, FBXO41, FEM1A, FERMT3,
FGD6, FNIP1, FNTB, FOS, FOXJ3, FOXN2, FOXP2, FZD10, FZD2, GABRQ, GALNT6, GAS1, GAS2L1, GAS7, GDAP2, GDPD5, GID8, GJB3, GMEB2, GNL3L, GOLGA5, GPR174, GRAMD1B, GRIN2D, GSE1,
GUCA1B, GYS1, H1-4, H3C10, HAPSTR1, HDAC11, HDAC5, HEY2, HLA-A, HLA-B, HLA-C, HLA-DRB5, HMCN1, HOXA1, HOXC8, ICA1, IFI44, IFNGR2, IFT46, IKZF2, INAVA, INPP4A, IPPK, IRF1, IRF8,
ITGA2, JAK2, KAZN, KCNJ12, KCTD10, KCTD21, KIAA1958, KIF21A, KIF2A, KIRREL1, KLHDC7A, KLHL12, KMT2E, KNL1, L3MBTL1, L3MBTL2, LARS2, LATS2, LCOR, LDAH, LDOC1, LGMN, LIF, LIN28B, LLGL2,
LOXL2, LPGAT1, LRFN3, LRRC40, LTB4R, LYL1, LYRM2, MACC1, MAIP1, MALSU1, MAMDC4, MAP3K6, MAP4K5, MAPK8IP1, MARCHF9, MAU2, MBD6, MCCC1, MCOLN2, MCOLN3, MCUR1, MED1, MED16, MEF2D, MEGF8,
MFSD11, MICAL3, MIMS1, MKRN2, MLXIP, MMD, MOGS, MON1B, MPHOSPH9, MS4A1, MST1R, MTFR2, MTMR12, MTPAP, MTRFR, MYEOV, MYH13, MYH15, MYO18A, NAA25, NALF2, NECTIN1, NFIB, NFKB1, NHLRC2,
NKTR, NLE1, NOTCH1, NOTUM, NUDCD1, NUDT12, NUDT16, NUDT3, NUP133, NUP58, OCLN, OGG1, OPA3, OPN3, ORC1, OTUD1, OTUD4, PARD6B, PASK, PAXIP1, PCBP4, PCDHA10, PCDHB2, PCDHGB6, PCGF2,
PCIF1, PCNX2, PCNX3, PDGFB, PDIA5, PDP2, PDRG1, PER1, PEX26, PFDN4, PGAP6, PHLDA3, PIAS4, PIF1, PIGK, PIGW, PIGZ, PIK3C2A, PIK3CD, PIK3R2, PIM2, PITPNM3, PLD2, PLPBP, PLSCR3,
PLXNC1, POLE, POLR1A, POLR1F, POLR3E, POM121C, POMT1, POPDC2, PPARD, PPP2R1B, PRAG1, PRR7, PRRG4, PRSS8, PTGFRN, PTGS2, PTK7, PTPRU, QTRT2, RAB15, RAB21, RAC2, RAD54L, RAD54L2, RAPH1,
RASGRP1, RASSF5, RBCK1, RBMS2, RDH10, RECQL5, REXO1, RFTN1, RGL1, RGS1, RHBDF1, RHOV, RIF1, RIMOC1, RIOK2, RNASEH2C, RNF111, RNF214, RNF215, RNF24, RNF26, RNF38, RNF6, RNH1, RPP40,
RPRD1B, RPS4Y1, RTKN, RTN4RL2, RTTN, RUNX1, RUNX3, RXRA, S100PBP, S1PR1, SACK1F, SALL1, SAMD5, SATB2, SDF2, SEC14L4, SEMA4B, SENP2, SERTAD2, SETD1B, SETD4, SFI1, SH3RF2, SHROOM3, SHTN1,
SIK2, SIRT1, SKA3, SLC12A8, SLC16A10, SLC16A5, SLC22A31, SLC25A28, SLC30A8, SLC37A3, SLC38A12, SLC39A10, SLC39A9, SLC41A3, SLC46A1, SLC5A6, SLC7A8, SLITRK6, SLX4, SMAD9, SMARCAL1, SMOX, SMURF1, SNED1, SNTB1,
SNTB2, SNX25, SOCS3, SOS1, SOX13, SP3, SPATA22, SPATS2, SPSB3, SPTSSB, SRA1, SRC, ST7, STARD13, STEAP3, STK11IP, STK35, STRADB, SURF2, SYNPO, SZT2, TAB2, TACO1, TACSTD2, TAOK3,
TASOR2, TBC1D16, TBC1D24, TBC1D2B, TBKBP1, TBX19, TBX6, TCAP, TCN2, TCTN1, TECPR2, TENT5C, TERF2, TFEB, THAP4, THY1, TIGD3, TINAGL1, TIPE1, TLE3, TLR10, TMC2, TMEM127, TMEM168, TMEM184A,
TMEM198, TMEM50B, TMEM54, TMEM64, TNFRSF8, TNRC6A, TOR1B, TOX2, TP53RK, TPBG, TRAM2, TRAPPC14, TRIM37, TRIM38, TRIM4, TRIM59, TRIM8, TRMT61A, TRMU, TUT1, TYW1, UBR1, UNK, USF1, USP26,
USP37, USP49, UTP25, VCF1, VGLL4, VPS18, VPS28, VPS36, VPS37B, VPS39, VTI1B, VWA1, WDR33, WNT10A, WNT10B, XRRA1, YIPF4, ZBTB45, ZC3H7B, ZCCHC2, ZEB1, ZMYM2, ZNF124, ZNF180, ZNF195,
ZNF202, ZNF217, ZNF280B, ZNF283, ZNF3, ZNF317, ZNF37A, ZNF385A, ZNF416, ZNF503, ZNF518A, ZNF574, ZNF584, ZNF614, ZNF646, ZNF680, ZNF717, ZNF772, ZNF804A, ZNF850, ZNF891, ZNF92, ZNRF3

Targets supported by PAR-CLIP, RNA-Seq (26):
HAS3, CXCL6, ENOSF1, CMKLR1, ATF3, NTSR1, AHR, TMCC1, FNBP1L, ULK3, FICD, AMPD3, SNX8, CCNG2, MXD1, ENTREP3, PLAU, FAM43A, NCF2, SPINT1, ATP13A3, SNX9, SESN2, KLHL21, DUSP8,
ST3GAL1

Targets supported by PAR-CLIP, RNA-Seq, sRNA-Seq (2):
OSBP2, TMED2

Targets supported by PAR-CLIP, qCLASH (3):
- ANKRD33B (ankyrin repeat domain 33B)
- ZFP36 (ZFP36 zinc finger CCCH-type)
- KLF6 (KLF transcription factor 6)

Targets supported by PAR-CLIP, qCLASH, sRNA-Seq (2):
HSPA8 MT-ND5

Targets supported by PAR-CLIP, sRNA-Seq (304):
ACLY, ACTB, ACTG1, ADRM1, AEBP2, AHNAK, AK2, ALDH1B1, ALDH3A2, ALDH9A1, ALKBH2, ALYREF, ANAPC5, AP1B1, AP1S1, AP3M1, APEX1, ARF1, ARF3, ARFGAP1, ARHGAP23, ARPC3, ARPP19, ASF1B, ATP1B3,
ATP2C1, AVPI1, B4GALT1, BASP1, BLCAP, BUB1B, CAD, CALD1, CALR, CAST, CAV2, CBX3, CCNG1, CD164, CD44, CD55, CD58, CDC16, CDC23, CDC25B, CDC42SE1, CDK9, CENPH, CENPI, CEP55,
CGGBP1, CHCHD3, CIAO2B, CIZ1, CLN6, CNIH4, COBL, COX7A2L, CPT1A, CRK, CSNK1D, CSRP1, CTDSP1, CUEDC1, DAB2, DAZAP1, DAZAP2, DDOST, DDX21, DDX23, DDX49, DDX54, DHX8, DKC1, DNAJC11,
DRAP1, DSG2, DVL1, EEF2, EIF3D, EIF3I, EIF3J, ELOA, ELOC, ERP29, EWSR1, FADS1, FAM234A, FASN, FBL, FHL2, FKBP9, FLNB, FTSJ3, FXR1, G6PD, GABARAPL1, GBA2, GCN1, GLP2R,
GLRX5, GPC1, GPN1, GPX8, GTF2F1, HBS1L, HCFC1, HDGF, HGS, HM13, HPRT1, HSPA4, HSPA5, HTATIP2, ID2, IDH3A, IGFBP4, INCENP, INTS1, IQGAP3, ISCA1, ISCU, ITPA, JPT2, KDELR2,
KPNA2, KRT18, LAMA5, LAMB1, LAMB3, LDB1, LENG8, LEPROTL1, LRP10, LRP5, LY6E, MAP2K1, MAP2K3, MAP4K4, MAX, MED21, METRNL, MFN2, MGST1, MINK1, MLF2, MPDU1, MRPL13, MRPL2, MRPS7,
MRRF, MSN, MTMR2, MUC16, MYBL2, NBL1, NDC80, NDUFA12, NDUFB2, NEDD8, NELFB, NFATC2IP, NFIC, NHERF2, NOC2L, NOP2, NOP56, NR3C1, NSDHL, ODC1, OST4, OTUD5, OXA1L, P4HB, PA2G4,
PAIP2, PARP1, PCLAF, PDCD4, PDLIM7, PERP, PFN2, PGRMC1, PKM, PLCB3, PLS3, PLXNB2, POFUT1, POLA1, POLE3, POLR1C, PPHLN1, PPP1R15B, PPP5C, PRCP, PSMB5, PSMD14, PTBP1, PTPA, PUF60,
PYCR1, QDPR, RAB14, RAB1A, RAB7A, RAD1, RANBP3, RBM12, RBM22, RBM28, RCN2, RETREG2, RNPEP, RPL6, RPRD1A, RPS11, RPS19, RPS29, RPS4X, RRAS, RRP1B, RTCB, RTL6, SEC13, SEC31A,
SEC61B, SELENOK, SENP3, SERBP1, SERINC3, SETD7, SF3A1, SF3B3, SIGMAR1, SKA2, SKIC3, SKP1, SKP2, SLC39A1, SMARCA1, SMARCC1, SNX7, SPATS2L, SRI, SRPK1, SRSF3, SSR1, STAG2, STMN1, SUB1,
SYVN1, TAGLN, TENT5A, TFG, TIMM17A, TIMM8A, TIPIN, TMBIM1, TMBIM6, TMCO1, TMEM101, TMEM219, TMEM248, TMEM263, TMEM43, TMSB10, TNFAIP2, TPD52, TPGS2, TPI1, TPR, TRA2B, TRIAP1, TSC22D3, TSFM,
TSG101, TSPAN3, TUBB6, TUBGCP2, TUFM, TYK2, UBB, UBC, UBE2A, UBE2C, UBE2D2, UBE2D3, UROD, VAMP2, VPS29, WDR13, WDR6, WDR75, WDR82, XBP1, XPO1, XPO6, YY1AP1, ZBTB38, ZBTB7B,
ZC3H15, ZDHHC6, ZFP36L1, ZMYND19

Targets supported by RNA-Seq (321):
CD59, EBF4, FRAT1, CPN2, DUSP3, TDRKH, CSF2, SHANK1, PLCH2, TGFB3, RRAD, FOLR3, ZSWIM4, SLC35B2, TDO2, ERFE, FAM86B1, TOMM20, PDLIM4, MIS18A, CYP19A1, CYB561A3, PRDX1, MEGF10, BDH1,
ADAM8, BAALC, CADM4, CCDC184, OLFM2, STON2, ACTG2, SLC37A2, APOLD1, GREM2, SPRN, CXCL3, ADAMTS18, TMEFF2, NHSL2, MICALL1, PCDHGC4, FHDC1, NLRP10, SVIP, SLCO4A1, FAM167B, CLDN14, GPR35, CNN1,
MYBPH, EFR3B, RCSD1, DIRAS3, IL27RA, IL1RN, CCNE1, CPT2, OCIAD1, GP5, LCNL1, CXCL2, TP53I11, MYEF2, COXFA4L3, SIGLEC15, CBLN2, ACP3, SLC30A10, WNT16, PROSER2, KCNG1, TUT7, ZNF267, GPR68,
CACFD1, HDAC9, ATP2A3, ITGB1, ACP7, CDCP1, CXCL1, ATOSB, SYCP2, ADAMTS10, NR5A2, SLC16A6, TMCC3, RIMS3, CD200, ESYT3, KCNN3, RIPK4, SYT7, FAM180A, PRSS23, PMAIP1, LSM14B, STARD9, ZMAT1,
ADAMDEC1, MRPL18, CYTH4, ZNF214, NDRG2, CCL3L3, SLCO2B1, ARG2, ATP10B, NTNG2, RASA4B, NEK10, ACTR3C, FAIM2, STAG3, RNF112, TMEM150A, CCDC87, MFAP3L, ADORA2A, DNAJB5, LBP, GID4, ZNF57, CCL5,
MYO1D, RAB38, SPMIP1, DENND3, PI3, PAX8, LRRC3, LRRC57, MMP12, PRXL2A, DCHS1, LRRC56, IQCN, NDP, SPDYE12, SLC4A11, GFPT2, CACNA1G, CSDC2, ABTB1, CXCL9, ELFN1, INTS14, PPFIA2, ARSG,
NUCLEOLIN, CCL3, MMP14, FOSB, NCALD, UST, FOXD4, PNPLA7, CXCL8, DACT1, L1CAM, ELAPOR1, KCNN4, VNN1, SERPINA9, CNTN6, GJB2, BIN3, TMEM119, PF4V1, BTBD9, EML5, TAS2R31, SERPINA12, SCG5,
TC2N, JMJD7, TLR2, ZC3H11B, HIF3A, ADCY4, TXK, ARHGAP22, IGDCC4, ADCY8, PDGFRL, PDPN, RNF227, RRBP1, PPP1R15A, XKR8, HES7, KLRD1, CTXN1, MREG, FAM53A, ECHDC3, AHSA1, IL24, MSRB3,
KLF13, BMP2, GEM, FAM161A, POLN, B3GALT4, EGR3, ATF5, TPTEP2-CSNK1E, LAMC2, SEMA4C, COL10A1, CR1L, GNAZ, OR5B21, TMEM51, RIPOR3, DOK6, TNFRSF11A, RGS20, IGFN1, TOP1, ZFHX2, OLFML2B, KCNC3,
SAMD12, PAQR5, SERPINB2, BCL7B, SNURF, SHH, GLIS3, ST6GALNAC2, DLL1, BOLA2, SLC39A14, NFKBIE, IRAK2, PDE4C, LYNX1, WTIP, IQCJ, FER1L6, SLC35D2, CLDN4, CSF3, NUDT13, CYP2E1, LRRC15, MGLL,
PLEKHB2, ANKRD36B, CDKN1C, SLC43A1, CFAP263, ZFP14, SLC7A7, RCAN3, RGS3, MAP2K4, PRKN, ZNF709, IL1B, GALNT18, BIRC3, FBXO32, GPR137B, QRICH2, SCRG1, IFITM10, SERPINB7, YPEL1, DYNLT4, C8orf44-SGK3, SPRY2,
MEGF6, ADCY10, SOX17, C9orf72, LRRC10B, PRLR, CYP27C1, MMP3, ORMDL3, SPATA31H1, JAG2, SERPINB4, BEAN1, ZNF667, PSD4, PTGDR, PPP1CA, MMP19, CACHD1, CHST1, GRK5, NRG1, TMC7, LIMK1, DENND2C,
PCDHB5, LMTK1, FAM216B, SLC35E4, CEND1, IL6R, REST, TMEM86A, NINJ2, LRRC2, CFAP99, SLC26A7, SLC40A1, IL12A, PSD, CYB561D1, TAC3, LRFN5, LAT, DOK7, GREM1

Targets supported by qCLASH (17):
SH3GLB1, MT-ATP6, EIF4B, PRELID3B, PSMB3, ZCCHC4, PABPC4, NOC3L, LRRK1, H3-5, GOLGA8G, GCSH, MT-ND3, ATP5MC3, USP10, SEC22B, GSPT1

microRNA: hsa-miR-130a-3p
